# L-Cystine

Organism: Homo sapiens
Source: Harmonizome dataset HMDB Metabolites of Enzymes
Set type: metabolite
Association: protein-metabolite associations by manual literature curation
Measurement: association by literature curation

The L-enantiomer of the sulfur-containing amino acid cystine. (Chemical Entities of Biological Interest Ontology, CHEBI_16283)

Genes (7):
- SLC7A9 (solute carrier family 7 member 9)
- CTNS (cystinosin, lysosomal cystine transporter)
- SLC7A11 (solute carrier family 7 member 11)
- CTH (cystathionine gamma-lyase)
- SLC3A1 (solute carrier family 3 member 1)
- SLC1A4 (solute carrier family 1 member 4)
- SLC16A10 (solute carrier family 16 member 10)

Link: http://www.hmdb.ca/metabolites/HMDB00192
